# Gastroesophageal Reflux Disease

Organism: Homo sapiens
Source: Enrichr library GeDiPNet 2023
Set type: genes associated with a disease
Resource: http://gedipnet.bicnirrh.res.in/

Genes (285):
AARS1, ABAT, ABCA3, ACTL6B, ADAMTS2, ADAR, ADNP, AFF3, AFF4, AGRN, ALDH18A1, AMER1, ANO10, AP3B2, APOB, ARF1, ARFGEF2, ARID2, ARNT2, ARV1, ARVCF, ASCC1, ASCL1, ASPA, ASXL1,
ATAD1, ATN1, ATP11A, ATP6V1A, ATP7A, ATRX, ATXN2, BAZ1B, BRAF, BTN2A1, CACNA1A, CACNA1B, CAMK2B, CAMTA1, CAV1, CCDC22, CCDC47, CCN2, CCR6, CDC6, CDKL5, CHAMP1, CHAT, CHD7, CLCN4,
CLIP2, CLTC, CNKSR2, CNTNAP1, CNTNAP2, COG7, COL13A1, COMT, CPLX1, CSPP1, CTBP1, CTHRC1, CXCL8, CYFIP2, DDC, DDOST, DEAF1, DHCR7, DHDDS, DNM1, DPP9, DPYD, DSP, EBF3, EEF1A2,
ELN, ELP1, EPCIP-AS1, ERMARD, EXT2, FAM13A, FARSB, FBN1, FBXL4, FCSK, FGF12, FGFRL1, FLCN, FLII, FLNA, FMR1, FOXG1, FOXP2, GABBR2, GABRB2, GABRD, GABRG2, GEMIN4, GLRA1, GLRB,
GP1BB, GPHN, GRIN2D, GRM8, GTF2I, GTF2IRD1, HCN1, HDAC8, HIRA, HIVEP2, HLA-DRB1, HNRNPH2, HRAS, IQSEC2, IRF5, JMJD1C, KAT6A, KAT6B, KCNA2, KCNAB2, KCNB1, KIAA0319L, KIAA0586, KIF1A, KLHL26,
KLHL7, KMT2A, LAMA2, LBR, LETM1, LIMK1, LINC02109, LINC02831, LONP1, LRP5, LTBP4, MAD1L1, MAGEL2, MAML3, MAP1B, MAP3K7, MCEE, MECP2, MED12, MEG8, MEIS2, MID1, MLXIPL, MRPS34, MSR1,
MT-ATP6, MUC5B, MYMK, MYO9A, NALCN, NECAP1, NEDD4L, NEXMIF, NIPBL, NONO, NPHS1, NRXN1, NSD2, NTNG1, NTRK2, NUP214, NUP62, NUS1, OCRL, ORC1, ORC4, ORC6, PACS1, PAK1, PARN,
PARS2, PCGF2, PDE4B, PGM3, PHGDH, PHOX2B, PIEZO1, PIGN, POGZ, POLG, POLG2, PORCN, PPM1D, PPP3CA, PRDM16, PRKCSH, PSPH, PTGS2, PTPN11, PUF60, PYCR1, RAB5B, RAD21, RAF1, RAI1,
RERE, RET, RETREG1, RFC2, RHBDF2, RNF125, RPL10, RREB1, RRM2B, RTEL1, SALL1, SAMD9, SCN3A, SCN8A, SCN9A, SDK1, SEC24C, SEC63, SEMA3E, SETD5, SFTPA1, SFTPA2, SFTPC, SH2B1, SHANK3,
SHROOM4, SKI, SLC13A5, SLC18A3, SLC1A2, SLC25A1, SLC25A24, SLC25A4, SLC2A10, SLC35A2, SLC46A1, SLC5A7, SLC6A3, SLC6A5, SLC9A6, SMC1A, SMC3, SMG9, SNAP25, SNRK, SNRPB, SON, SOX5, SSR4, STAC3,
STAG1, STN1, STXBP1, SYNGAP1, SYNJ1, SYT1, SYT2, SZT2, TAC1, TBC1D24, TBL2, TBX1, TBX4, TCF4, TECPR2, TERC, TERT, TFAP2A, TMTC3, TRAK1, TRIP4, TRMT10C, TSPYL1, TWIST1, TWNK,
TYMP, UBA5, UFD1, VAMP1, WASHC5, WHCR, WNK1, WWOX, YWHAG, ZSWIM6
